Organism: Danio rerio
Source: FishEnrichr library GO Biological Process 2018
Set type: genes annotated to a Gene Ontology biological process

Genes (13):
gh1, unc119b, tnfsf18, smtlb, ghra, vegfaa, ghrb, unc119a1, smtla, osmr, il6st, lepr, efna5b

Gene set: positive regulation of peptidyl-tyrosine phosphorylation (GO:0050731)
